Organism: Drosophila melanogaster
Source: Gene Ontology annotations
Aspect: cellular component
Evidence codes: IBA biological aspect of ancestor; IEA electronic annotation; ISS sequence or structural similarity

Genes annotated directly (3):
- CG12069 (uncharacterized protein): part of, ISS; IBA
- Pka-R1: part of, IEA; IBA
- Pka-R2: part of, IEA; IBA

Genes annotated directly: part of, IBA (4):
CG8252, Pka-C1, Pka-C2, Pka-C3

GO term: cAMP-dependent protein kinase complex
An enzyme complex, composed of regulatory and catalytic subunits, that catalyzes protein phosphorylation. Inactive forms of the enzyme have two regulatory chains and two catalytic chains; activation by cAMP produces two active catalytic monomers and a regulatory dimer.
Identifier: GO:0005952
Synonyms: 3',5' cAMP-dependent protein kinase complex; 3',5'-cAMP-dependent protein kinase complex; adenosine 3',5'-cyclophosphate-dependent protein kinase complex; cyclic AMP-dependent protein kinase complex
Parent terms: is a intracellular protein-containing complex; is a serine/threonine protein kinase complex
